Pan-epi, Prostate
Homo sapiens, singleCellBase

Papers: Single-cell RNA-Seq analysis identifies a putative epithelial stem cell population in Human primary prostate cells in monolayer and organoid culture conditions
Tissue: Prostate

Markers, PMID 31317052 (2):
TACSTD2, ITGA6
